Organism: Homo sapiens
Source: Enrichr library lncHUB lncRNA Co-Expression
Set type: genes whose expression correlates most with the named gene across public RNA-seq samples
Resource: https://amp.pharm.mssm.edu/lnchub/

Genes (100):
ADAM22, ADGRB3, ADGRL3, AMER2, APBA2, APC2, ASIC1, ASTN1, ATAT1, ATCAY, B3GAT1, BAALC, BCAN, CACNG7, CADM2, CDH10, CDH20, CLASP2, CLIP2, CRMP1, CSPG5, CTNND2, DCLK2, DENND5A, DNAJC18,
DNER, DSCAM, ELAVL3, FAM168A, FAM181B, FEZ1, FMN2, FXYD6, FYN, GALNT13, GAREM2, GNAO1, GPM6A, GPM6B, GPR173, GRIA3, GRIA4, GRID2, GRIK2, GRIK4, KCNJ10, LHFPL3, LHFPL4, LRRC4C, LRRTM3,
LSAMP, MAP2, MTSS2, NCAM1, NIM1K, NLGN2, NLGN3, NOVA2, NRXN1, NRXN2, NTRK3, OLIG2, PCDHGA1, PCDHGA10, PCDHGA11, PCDHGA12, PCDHGA2, PCDHGA3, PCDHGA4, PCDHGA5, PCDHGA6, PCDHGA7, PCDHGA8, PCDHGA9, PCDHGB1,
PCDHGB2, PCDHGB3, PCDHGB4, PCDHGB5, PCDHGB6, PCDHGB7, PCDHGC3, PCDHGC4, PCDHGC5, PDZD4, PEA15, PHYHIPL, QKI, RASSF2, RFTN2, RND2, RUFY3, SCD5, SHISA7, SLAIN1, SYT11, TMOD2, TRIM9, ZDHHC22, ZEB1

Set: NRXN2-AS1
